Organism: Canis lupus familiaris
Source: Gene Ontology annotations
Aspect: molecular function
Evidence codes: IEA electronic annotation

Genes annotated directly (1):
- PREP (prolyl endopeptidase): enables, IEA

GO term: oligopeptidase activity
Catalysis of the hydrolysis of a peptide bond in an oligopeptide, i.e. a molecule containing a small number (2 to 20) of amino acid residues connected by peptide bonds.
Identifier: GO:0070012
Parent terms: is a endopeptidase activity
